brachial plexus neuritis
Saccharomyces cerevisiae S288C, Alliance of Genome Resources disease annotations

A brachial plexus neuropathy that affects the chest, shoulder, arm and hand.

Identifier: DOID:3689
Synonyms: amyotrophic neuralgia; amyotrophic neuralgias; Brachial Neuralgia; brachial neuralgias; Brachial Neuritis; Cervico Brachial Neuralgia
Parent terms: is a neuritis; is a syndrome; is a brachial plexus neuropathy
Evidence codes: IEA electronic annotation

Associated genes (1):
- CDC10 (septin CDC10): implicated via orthology, IEA based on SEPTIN9 (Hsa)
